# Notch1 (notch 1)

Organism: Mus musculus
Source: TransmiR v3, literature

Repressed microRNAs (2):
- mmu-mir-29a: NIH3T3;CD4 T cells, Luciferase reporter assay; PMID 29807327
- mmu-mir-155: C2C12, ChIP; PMID 30273359
